GO term: positive regulation of hydrogen peroxide catabolic process
Species: Homo sapiens
Database: Gene Ontology annotations
Description: Any process that activates or increases the frequency, rate or extent of hydrogen peroxide catabolic process.
Identifier: GO:1903285
Synonyms: positive regulation of H2O2 catabolic process; positive regulation of hydrogen peroxide breakdown; positive regulation of hydrogen peroxide catabolism; positive regulation of hydrogen peroxide degradation; up regulation of H2O2 catabolic process; up regulation of hydrogen peroxide breakdown
Parent terms: is a positive regulation of catabolic process; is a regulation of hydrogen peroxide catabolic process; is a positive regulation of reactive oxygen species metabolic process
Regulates: positively regulates hydrogen peroxide catabolic process
Aspect: biological process
Evidence codes: IDA direct assay

Genes annotated directly (1):
- SNCA (synuclein alpha): involved in, IDA PMID:23507046
